Organism: Homo sapiens
Source: miEAA, miRBase Seed family mature

microRNAs (1):
- hsa-miR-4670-3p

microRNA set: GAAGUUA
